# Eif4ebp2

Organism: Mus musculus
Source: miEAA, miRTarBase mature

microRNAs (1):
- mmu-let-7b-5p
